Organism: Homo sapiens
Source: miEAA, miRTarBase mature

microRNAs (90):
hsa-miR-590-3p, hsa-miR-6831-5p, hsa-miR-509-3-5p, hsa-miR-6849-3p, hsa-miR-1273h-5p, hsa-miR-4436b-5p, hsa-miR-3192-5p, hsa-miR-4757-5p, hsa-miR-6785-5p, hsa-miR-3926, hsa-miR-3927-3p, hsa-miR-5010-3p, hsa-miR-3190-5p, hsa-let-7c-5p, hsa-miR-764, hsa-miR-509-5p, hsa-miR-4735-5p, hsa-miR-3689c, hsa-miR-6790-3p, hsa-miR-548c-3p, hsa-miR-6744-3p, hsa-miR-1184, hsa-miR-6780a-5p, hsa-miR-6890-5p, hsa-miR-6840-3p,
hsa-miR-4722-5p, hsa-miR-6832-5p, hsa-miR-3170, hsa-miR-2113, hsa-miR-6764-5p, hsa-miR-655-5p, hsa-miR-7106-5p, hsa-miR-484, hsa-miR-193b-5p, hsa-miR-6894-5p, hsa-let-7a-5p, hsa-miR-3689a-3p, hsa-miR-6878-3p, hsa-miR-1827, hsa-miR-149-3p, hsa-miR-4786-5p, hsa-let-7e-5p, hsa-miR-212-5p, hsa-miR-6855-5p, hsa-let-7f-5p, hsa-miR-4649-3p, hsa-miR-4726-3p, hsa-miR-6893-5p, hsa-miR-4728-5p, hsa-miR-4684-5p,
hsa-miR-6778-3p, hsa-miR-6771-3p, hsa-miR-6779-5p, hsa-miR-3155b, hsa-miR-3934-5p, hsa-miR-6821-3p, hsa-let-7i-5p, hsa-let-7d-5p, hsa-miR-1915-3p, hsa-miR-490-3p, hsa-let-7g-5p, hsa-miR-6799-5p, hsa-miR-3675-3p, hsa-miR-378a-5p, hsa-miR-1323, hsa-miR-4775, hsa-miR-4418, hsa-miR-30b-3p, hsa-miR-4458, hsa-miR-98-5p, hsa-miR-548o-3p, hsa-miR-5582-3p, hsa-miR-4500, hsa-miR-4312, hsa-miR-197-3p,
hsa-miR-3155a, hsa-miR-6808-5p, hsa-miR-6883-5p, hsa-miR-3689b-3p, hsa-miR-7851-3p, hsa-miR-411-5p, hsa-miR-4451, hsa-miR-4733-5p, hsa-miR-374c-3p, hsa-miR-640, hsa-miR-7156-3p, hsa-let-7b-5p, hsa-miR-125a-3p, hsa-miR-940, hsa-miR-548s

microRNA set: NOA1
